# TG(18:4(6Z,9Z,12Z,15Z)/20:5(5Z,8Z,11Z,14Z,17Z)/18:4(6Z,9Z,12Z,15Z))

Organism: Homo sapiens
Source: Harmonizome dataset HMDB Metabolites of Enzymes
Set type: metabolite
Association: protein-metabolite associations by manual literature curation
Measurement: association by literature curation

Genes (34):
PLB1, CETP, MOGAT3, DGAT1, P4HB, APOC3, APOE, CPT2, LPL, PNPLA3, MGLL, CEL, PNPLA4, APOA1, LIPA, APOB, APOA5, CD36, LIPE, MTTP, PNLIPRP1, LIPG, LIPC, MOGAT1, CPT1B,
APOA4, PNLIP, SLC27A1, DGAT2, PNLIPRP2, CPT1A, CES1, MOGAT2, LIPF

Link: http://www.hmdb.ca/metabolites/HMDB55513
